Organism: Homo sapiens
Source: KEA3, GTEx.coexp library
Content: genes co-expressed with the kinase across GTEx samples

Co-expressed genes (300):
ABHD5, ABI3, ADAP2, ADPGK, AKNA, ANXA2R, AOAH, APOL3, ARAP1, ARAP3, ARF6, ARHGAP25, ARHGAP27, ARHGAP30, ARHGAP4, ARHGAP45, ARHGEF1, ARL4C, ATG16L2, B2M, BTG1, BTN3A1, BTN3A2, BTN3A3, C11orf21,
CAPG, CARD11, CARD8, CASP1, CASP10, CASP2, CASP8, CASS4, CCDC88C, CCND3, CCR4, CCR5, CCRL2, CD101, CD160, CD2, CD200R1, CD244, CD247, CD28, CD300E, CD37, CD3D, CD3E, CD3G,
CD4, CD40LG, CD5, CD6, CD68, CD69, CD7, CD8A, CD8B, CD93, CD96, CD99P1, CDC42SE1, CLEC1A, CLEC2B, CLEC7A, CMTM7, CNOT6L, CORO7, CRTC2, CTLA4, CTSW, CXCR4, CYTH1, CYTIP,
DAPP1, DBNL, DEF6, DENND1C, DENND2D, DENND3, DGKA, DOK2, ELF1, ELF4, EMB, ERICH1, ETS1, F11R, FAM110A, FASLG, FCRL6, FKBP15, FLI1, FLT3LG, FMNL1, FRMD4B, FXYD5, GIMAP1, GIMAP2,
GIMAP4, GIMAP5, GIMAP6, GIMAP7, GIMAP8, GNA15, GNAI2, GNB2, GNLY, GPR171, GRAP2, GRN, GTPBP1, GVINP1, GZMA, GZMB, GZMH, GZMK, GZMM, HAVCR2, HCAR2, HCP5, HCST, HECA, HLA-A,
HLA-B, HLA-DMA, HLA-DPB1, HLA-DQB1-AS1, HLA-DRB1, HLA-DRB6, HLA-E, HLA-F, HSH2D, ICAM2, ICOS, IFNGR1, IKBKB, IKZF1, IL10RA, IL12RB1, IL27RA, IL2RB, IL2RG, IL3RA, IL7R, INPP5D, ISG20, ITGAL, ITK,
ITPRIP, KAT6A, KCNA3, KIR3DL2, KIR3DX1, KLHL6, KLRB1, KLRC1, KLRC4, KLRD1, KLRF1, KLRG1, KLRK1, LCK, LCP2, LIMK2, LINC00649, LINC02481, LINC02561, LSP1, LY9, LYST, MACROH2A1, MAP3K1, MBD2,
MCUB, MFNG, MGAT1, MIR3667HG, MLKL, MPZL3, MSN, MTA2, MXD1, N4BP1, NBEAL2, NCR1, NCR3, NECAP2, NFKBID, NKG7, NLRC3, NLRC5, NMUR1, NOD2, NOTCH1, NRROS, OSTF1, PARP12, PARP8,
PARVG, PATL2, PCED1B-AS1, PELI1, PIK3R5, PITX1-AS1, PLCB2, PLEKHG1, PLK3, PRDM1, PRF1, PRKD2, PTBP3, PTPRC, PTPRCAP, PTPRE, PYHIN1, RAP2B, RASAL3, RASGEF1B, RASSF1, REL, RHBDF2, RIPK3, RIT1,
RNASEK, RNF125, RNF135, RNF166, ROBO4, RUNX3, SAMD3, SAT1, SCARF1, SCML4, SEC14L1, SEMA3F, SEMA3F-AS1, SH2D1A, SH2D2A, SH2D3C, SH3BP1, SH3BP2, SH3TC1, SIGLEC17P, SIPA1, SIRPG, SLA2, SLFN12L, SNORD35B,
SNRK, SP140L, STARD8, STK10, STK17B, STX11, STX4, SUSD6, SYTL3, TAGAP, TAGLN2, TAL1, TAP2, TBC1D10A, TBC1D10C, TBC1D2, TBX21, TCF7, TET2, TGFB1, THEMIS, THEMIS2, TIGIT, TLE3, TMC6,
TMC8, TMOD3, TNFRSF10A, TNFRSF1B, TNFRSF4, TRAF3IP3, TRAT1, TSPAN14, TSPAN32, TXK, TYK2, TYMP, UBASH3A, UCP2, UNC13D, UNC93B1, VPS37B, WDR26, XCL2, ZAP70, ZBP1, ZNF394, ZNF792, ZNF80, ZNF831

Kinase: PRKCH (protein kinase C eta)
